# GO0060037 pharyngeal system development

Organism: Rattus norvegicus
Source: miEAA, miRWalk GO mature

microRNAs (8):
rno-miR-130a-3p, rno-miR-290, rno-miR-30a-5p, rno-miR-30b-5p, rno-miR-30c-5p, rno-miR-30e-5p, rno-miR-31a-5p, rno-miR-382-5p
